Disease: ciliary dyskinesia, primary, 43
Species: Homo sapiens
Database: GenCC gene-disease validity submissions
Identifier: MONDO:0032874

Genes (1):
- FOXJ1 (forkhead box J1): moderate (autosomal dominant, Ambry Genetics); definitive (autosomal dominant, ClinGen) PMID:9739041 PMID:12818891; strong (autosomal dominant, Labcorp Genetics (formerly Invitae)) PMID:31630787 PMID:37158461; strong (autosomal dominant, G2P) PMID:31630787; 1 more
